Organism: Homo sapiens
Source: Harmonizome dataset DisGeNET Gene-Disease Associations
Set type: disease
Association: gene-disease associations curated from genetic association studies
Measurement: genetic association by data aggregation from genome-wide association and other genetic association studies

Genes (20):
- CDK5 (cyclin dependent kinase 5)
- CRPPA (CDP-L-ribitol pyrophosphorylase A)
- CTNNA2 (catenin alpha 2)
- DAG1 (dystroglycan 1)
- DCX (doublecortin)
- FKRP (fukutin related protein)
- FKTN (fukutin)
- KIF2A (kinesin family member 2A)
- LAMB1 (laminin subunit beta 1)
- LARGE1 (LARGE xylosyl- and glucuronyltransferase 1)
- NDE1 (nudE neurodevelopment protein 1)
- PAFAH1B1 (platelet activating factor acetylhydrolase 1b regulatory subunit 1)
- POMT1 (protein O-mannosyltransferase 1)
- POMT2 (protein O-mannosyltransferase 2)
- TMTC3 (transmembrane O-mannosyltransferase targeting cadherins 3)
- TUBA1A (tubulin alpha 1a)
- TUBA1B (tubulin alpha 1b)
- TUBB2B (tubulin beta 2B class IIb)
- TUBG1 (tubulin gamma 1)
- ZIC1 (Zic family zinc finger 1)

Gene list: Agyria
Link: https://www.disgenet.org/browser/0/1/0/C1879312
